Citrobacter amalonaticus: curated Gene Ontology annotations
Source: UniProt-GOA
Evidence codes: EXP inferred from experiment; ISS sequence or structural similarity

beta-lactamase activity (molecular function, GO:0008800)
- bla (Beta-lactamase CTX-M-8): enables, EXP PMID:10858358

phosphogluconate dehydrogenase (decarboxylating) activity (molecular function, GO:0004616)
- gnd (6-phosphogluconate dehydrogenase, decarboxylating): enables, ISS

pentose-phosphate shunt (biological process, GO:0006098)
- gnd: involved in, ISS

extracellular region (cellular component, GO:0005576)
- bla: located in, ISS
